negative regulation of Wnt signaling pathway (GO:0030178)
Danio rerio, FishEnrichr library GO Biological Process GeneRIF Predicted zscore

Set type: genes predicted for the term from their co-expression with genes already linked to it

Genes (79):
sptan1, cers2b, zbtb16a, olig2, fndc5b, c1qtnf4, maptb, npy, celf2, xylt1, snap25a, wnk1b, appb, aplnrb, cacna1aa, clstn1, stmn4, fez1, slc1a2b, tfap2a, shox, gja1b, chd5, scn8aa, cacng2a,
qki2, arhgap1, tnr, pax7b, ewsr1a, ca8, mapk8ip3, lft1, kif1b, dkk3a, zeb1b, pth2, synj1, mtbl, igf2bp1, gabrb2a, il7r, dmxl2, vangl2, efnb2b, cntn1b, lft2, atp6v1b2b, lama1, elavl4,
cad, sox5, fgf3, en2a, s100b, cdk5r1b, slc4a4a, kat6a, cplx2a, ndrg4, sox32, epha4b, arnt2, prpf8, qkia, crhb, top2b, slc17a7a, mib1, zbtb4, epha4a, wnt5b, appa, mlc1, fgf8a,
camk2g1, ntrk3a, nsfa, cdh2
